Organism: Homo sapiens
Source: GTRD 20.06 (part 5 of 5)
Method: at least one ChIP-seq meta-cluster of the factor in the promoter, -1000 to +100 bp from the transcription start site

Bound genes, continued:
ATM, UNC5C, TM2D2, STARD4, ENSG00000231170, ATP1A3, ZRANB2, GASK1B, DDHD1, RNU1-38P, COG4, WDHD1, AC093904.1, TMEM123-DT, CLMN, GUCD1, SUGT1, TSTD2, RRBP1, NAGPA-AS1, CLSTN2, ERCC6L2-AS1, LINC01506, BUD13-DT, MAFK,
NCBP2L, DLG1, MTTP, NDC1, AC009831.1, AC079414.3, LONRF3, RAD54B, ATP1B3, TTC14-DT, ENSG00000233975, THAP6, CDC20, SERINC3, CASZ1, PRNP, GPR199P, AP000757.2, ENSG00000232480, FAR2-AS1, SPRED3, KIAA1549, ENSG00000278144, ENPP7P10, AL024497.1,
EIF4G3, RNU6-295P, NPB, ENSG00000271991, REEP5, PDS5B, CAB39L, KRR1, AP002478.2, PORCN, KRT81, ENSG00000270673, CDK5R1, ILF3-DT, AMER1, DNAAF9, NAV2-AS5, MECR, ANKRD13C-DT, CHCHD2, DGKQ, ENSG00000256028, ACAA2, AGK, ENSG00000258425,
LOC780529, CYB561, REV3L, ELAC2, FKBP10, GART, PIGV, IMP4, CHCHD6, LINC01126, LINC00466, SPAG4, MEF2D, AL359711.2, RIC8B, LOC101927434, SBF2, DMXL2, LRRC49, RUBCNL, ENSG00000226570, MFF, MEGF8, IMMP2L, PTPRE,
ATP5F1B, CNOT6, SPG11, CERKL, PLA2G12A, ENSG00000213160, FOS, AC064807.3, AL450344.3, WSCD1, MTG1, OR51F1, POLR1F, SF3B3, FTX, DNAJC11, S100A2, G3BP2, AL445307.1, AC022154.1, DPY30, OXA1L, TFIP11, MPC2, TACC2,
AC132872.2, PRPSAP1, NR1H3, RPS21-DT, POLR2J4, NORAD, MT-TT, XPC, AC008735.2, EEPD1, MYL5, LARP7P2, AP005264.1, LINC01275, ENSG00000253695, NECAP1, MIR3065, SHPRH, UBALD2, PRKAR2A, MPDZ, KGD4, CSTF3, UBE2L5, NFASC,
SGIP1, ENSG00000234928, RELL1, LASP1, LGR4, AC005740.4, HADH, LINC01888, ZNF180, HERC3, ENSG00000267278, ZNF587B, TBCB, PRKAR1A, AANAT, AC008734.2, TMEM35B, C2CD2L, ENSG00000277583, AC080013.5, ATAD3A, POLQ, PHF14, BCL9L, AC134772.1,
TMEM63C, THSD4, PARD3, TPM1, FBXO45, VAMP8, FLT1, CFAP107, SVOP, MOSMO, ZNF559-ZNF177, RN7SL36P, SNX19, MIR199A2, VCAN, SLC38A4-AS1, ZNF143, ZMAT2, SNX1, C2orf76, ENSG00000259054, ANXA11, DZANK1, MAEA, MYADM,
LRP3, ENSG00000226212, KRT8, CENPC, ENSG00000256708, AC007663.3, YBEY, PVT1, RPL18, ENSG00000267059, ZNF623, ENSG00000279630, ZNF429, PIP4P2, RIMS1, ENSG00000204685, LOC101927344, ENSG00000270665, USP28, SLC43A1, NFE2, ZC3HAV1L, EMBP1, AL162311.3, IQCE,
NFRKB, FKBPL, RGL2, DCPH1, HLA-L, MDH1, CLPX, SH2D6, TAF3, GATM, ENSG00000178636, BAG3, ENSG00000271741, PIK3R2, SNORA9, DMRT2, FAT4, MIPEPP3, ENSG00000228201, MIR4434, CREB5, ARPC5L, LINC02226, AZGP1, POLR3G,
RASGEF1B, DKK2-AS2, SSBP4, ENSG00000235910, COL7A1, LGR5, LRRC37A3, GLMN, DDX52, ZNF638, TRDMT1, MED16, ENSG00000267174, CCP110, AAGAB, TNNI1, PTRH2, PLEKHG2, MSANTD3, AC133550.3, MCU, CDC37L1, CASP6, ENSG00000245958, ISL1,
GALNS, HCFC1, ENSG00000230990, STC2, ENSG00000235205, CEP57L1, ARSG, ENSG00000226819, PABPC1, MAX, DIS3L, ENSG00000198106, SETDB1, LINC00881, PINK1, LOC124904072, HDAC8, NT5DC3, SELENOH, PRIM1, ARID2, BMPR1A, ATP5F1E, ZCCHC2, AC012557.1,
CCDC180, ENSG00000119812, TRAJ45, CUL4B, B4GALT4, ALG10, ZNF267, RAB29, PIK3R1, AGPS, ATP1A1-AS1, PCGF3-AS2, ENPP7P7, CDC14B, ZNF787, NOVA2, CNPY2, NCAM1-AS2, TSPYL4, DDX17, NUP98, MT-CO3, MIR3621, FIP1L1, PLPP6,
ENSG00000258082, ARL6IP1, SMAD5, TCTN3, MIR23A, ZNF460-AS1, MIR1269A, ENSG00000269403, ZNF84-DT, ST3GAL1, AC006449.6, ZKSCAN5, GBP4, PRELID3BP5, LOC105371956, GPR160, ENSG00000276960, ENSG00000223725, KRAS, SNTA1, SERPINH1, NFX1, ANKRD20A8P, ACOT7, ECHDC1,
ASB13, ZNF483, LOC100652758, MGA, SMARCD2, HOXA13, MED21, LCMT1, RNF115, EDEM2, MMP26, OPA3, DEGS1, SLF1, CIRBP, CASK, PDLIM3, PPP2R1A, LUC7L3, ENSG00000231441, SNX4, LYPD6, EWSAT1, PTCD2, GABARAP,
ATP5MF, BCCIP, OSBPL9, ARMC5, DPY19L3-DT, ZFC3H1, TNXB, NRP1, AC129492.2, KPNA6, ATP5MFP7, FNDC3A, CASP7, TMEM107, AMBRA1, DHX33, CCT6B, ENSG00000267642, COXFA4L2, RNU6-369P, LRIG2-DT, ZNF649, ENSG00000225336, FAM162A, TBL3,
MRPL16, DCTN3, ANGEL2, LOC105369329, BRD10, SPHK1, ALKBH3-AS1, PSMD3, LINC01082, RNF139-DT, ENSG00000265342, SRSF3, SRPRA, EHD3, ENSG00000236527, LENG8-AS1, LYSMD1, SLC6A6, RAB8A, DYNC2H1, ENSG00000269014, ZBED5, CSTF2, HGH1, LOC105370061,
AC084018.2, JMJD4, POLL, WDR5B, CPT1A, C12orf76, INTS10, ENOX1, MUC6, EIF2B2, CDKN2A, RC3H2, AL353708.1, KBTBD7, ALG6, GTF3C1, C10orf88B, ZSWIM4, TRG-AS1, PRR5L, CCDC157, INTS9, CDH1, AC008738.1, LINC01258,
MIR759, WEE2-AS1, HIF1A, TSHZ1, DNAAF5, CFAP20DC, MTIF3, ENSG00000268870, ENSG00000259700, TRIM45, KLF2-DT, ST13, ATP1A4, OGDH, ENSG00000233825, ZFP37, ENSG00000154874, B3GALT9, AC092807.1, FBLN7, DDX54, ADCY9, LOC124900430, GADD45G, TMEM38B,
SH2D3C, TFF1, PPP6R2, MTG2, ZBTB21, TMEM209, MED13L, TACO1, MIR1915HG, CHRNA9, PRRG3, AP1S2, DNAJB12, DNAJC30, ANXA2, UTP14A, PCMT1, TDRP, FIGNL1, SLC12A6, GLIPR2, SCTR-AS1, PPP3CB-AS1, ENSG00000267737, LOC124902860,
AC011601.1, TSPAN6, MZT1, ATR, ENSG00000271938, WSB1, AC023830.2, AL157813.1, SNAP25-AS1, TMEM71, SIX5, RPL7, ENSG00000260498, CPSF7, ZDHHC21, SELENBP1, MAP1LC3A, CNNM3, MIR3690, AL035420.3, GRM8, LOC105374971, AC007953.1, TIPARP, TBCK,
AC009093.4, RFC4, AL160413.1, CLHC1, ENSG00000260641, PGS1, CUTC, BHLHE40, FADS1, XRCC2, ENSG00000215158, HSD17B14, SPESP1, DAGLB, ARNT2-AS3, AC090692.1, MCCC1, HORMAD1, HSPD1, H2AZ2, ENTPD1-AS1, CYB5R3, RNF216P1, SEPTIN7P12, CMTR2,
PTPRD-AS1, ENSG00000226284, SHLD1, AGAP1, ARHGAP10, ABI1, ENSG00000280890, SMC2, MAZ, ISL2, MYNN, IQCH-AS1, ENSG00000200084, ATG4B, EPN2-AS1, Z99774.1, SMG8, MMS22L, ENSG00000257302, DFFA, ENSG00000264920, ZW10, ELK4, LOC100419562, LOC100130548,
AL356489.1, ZSWIM7, PTENP1, USP14, MICU1, TMEM11-DT, ZNF419, MYCNUT, LIMK2, LOC158434, GLIS3, BAZ1A-AS1, SLC25A26, TMEM86A, ZBTB41, SUSD5, FN1, DPY19L2P3, ENSG00000252410, PRKCA, AK6, ENSG00000185168, HOXB7, CAPG, TTC39A,
SPARC, TSSK6, ENSG00000215002, ENSG00000257839, ZC2HC1A, LIMK1, LPAR3, ENSG00000253434, ABCA11P, CDYL, BANK1, PDCL2, LINC02473, ZNF256, OSBP, IREB2, DYNLL2, ENSG00000111671, GOLGA8M, ENSG00000277496, LOC100996437, UCHL1-DT, DDX56, FOXA1, AL136115.1,
ENSG00000232202, CNTD1, MEIS2, CFAP99, SNORD25, ENSG00000283515, MBNL1, RNU6-928P, C2orf78, TEAD3, SCRN3, RPS3AP34, SELENOS, CSNK1G3, VAMP3, CCDC127, SIN3A, HYKK, WFDC3, LZTFL1, RNU6-263P, SAMD4B, ENSG00000260678, ENSG00000261423, LL0XNC01-250H12.3,
AL391863.2, ENSG00000267559, BHLHE40-AS1, ENSG00000270876, PI4KA, RPL13P14, ENSG00000283084, ENSG00000273721, BPHL, CYP4Z1, CHCHD10, HNRNPAB, ENSG00000253390, YIF1B, GLI3, TMEM274P, RPL27A, GOLGA3, GCAT, CIDECP1, STEEP1, PHGDH, GSS, ZBTB25, NUDT18,
LRRC28, BTBD10, PON3, DDX1, SPR, SMC6, TMEM120B, ROCK1P1, SBK2, CRY1, TMEM116, GPR180, AFG3L2, RNF7, MIR3913-1, RP1, C10orf95-AS1, RNFT2, ENSG00000230695, EVI5L, TEAD1, MRPL9, MORC4, ENSG00000200895, GRPEL2,
SH3PXD2B, MARCHF6, SLC35B1, TP53BP2, AC022509.4, TRAJ49, YPEL3, STX12, CETN3, SCAF4, PARLP2, DKKL1, ENTR1, STAC3, USP32, TPRKB, PITHD1, NDUFAF3, TOP3B, TMEM219, RNA5SP155, AL596188.1, AL807752.2, ABCD4, ULK2,
HEATR5A-DT, ATG16L1, ANKRD36B, APBA1, GUSB, DAB2, RNASEH1, TRUB1, SCRN1, CDC42, YIPF7, TMEM39A, CA1, SLC25A24, MIR4521, AC008686.1, EI24, FOXD3, LDHB, ERCC6L2, TMCC1-DT, SH3BGRL, DZIP1L, NKIRAS1, AL360012.1,
VIRMA, INTS7, MAFF, SLC4A1AP, EXO5, AC087521.3, USP22, SLC13A5, NEMP2-DT, NTN1, ASCC2, CHRAC1, ENSG00000278013, RBAK, TOB1-AS1, OR7A19P, TRAP1, SNRPB, ENSG00000270008, SNAP47, ADORA1, KIF18A, ENSG00000236121, ZDHHC5, LRRC8C,
WIF1, PNLDC1, CABYR, SRPRB, ACTL6B, SYT5, ENSG00000242444, NARF, FBXW11P1, TSR3, THG1L, LCLAT1, ATOH1, JAM3, RNF181, MTHFS, ZCWPW1, RNF186, AC000120.1, RNF157, PIK3AP1, FGF5, ENSG00000277830, CPSF6, AL161937.1,
BCAP29, RPL23A, HILPDA-AS1, CD58, TRIP13, FAM229B, PNPT1, NXPE3, SLC9A3-OT1, IER2, GTPBP1, AAMP, AC114489.1, ZNF205, CNOT4P1, ENSG00000232407, RBM19, FBRSL1, ZNF287, SH3RF3, IPO9, TRIL, PPP1R3D, CANT1, RNA5SP493,
EME2, ENSG00000226041, ERC1, ZNF776, CCDC126, BAG4, LYPLA1, ANKRD36C, ITFG2-AS1, AC018731.1, MIR548AQ, NACA, ARRDC4, MIR1915, UCKL1, MYOD1, ENSG00000242337, GET4, KCNK5, GPAT4, UBE2M, AC027031.2, AP003031.1, CAP1, SCAND3-AS1,
ENSG00000256953, PTOV1, AP001046.1, FBXO46, RPA2, TMEM65, SRGAP2C, HAUS2, SEC14L5, LNC-LBCS, ENSG00000227910, SACK1D, TMEM145, MLEC, RGS12, ENSG00000267001, TFB1M, FPGT-TNNI3K, ENSG00000249240, MARCHF7, ERMAP, ITGA5, RSU1, AC058791.1, RNASEK,
ISG20L2, AL118558.3, MTF1, BLZF1, SLC15A4, ATP8A1, DDX18, HIPK2, ENSG00000234279, DENND5B-AS1, FAM13A, GMCL1, ADISSP, PRPSAP2, ELAPOR2, BRI3, NAPEPLD, CRTC3-AS1, HNRNPDL, GPR173, NCOR2, TSPAN1, BLOC1S4, ABHD2, ZNF689,
CTDSPL2, CD55, ZMYM5, ENSG00000258101, PSMD4, ZNF582, LHX4, MYH9-DT, NR1H2, ENSG00000266304, MOCS2, RNU6-466P, GPR107, UBOX5, INO80B, AC239799.1, PSMA5, TESK2, MIATNB, LTV1, RIPOR3-AS1, NTAN1P3, AL138966.2, TMEM248, ALOX15,
HISLA, LIN7A, AK7, SIPA1L3, TSLIG2, LINC01770, ARL4A, KPNA2P1, STYXL2, HS3ST3A1, IL32, MAN2A1, PARM1-AS1, ENSG00000236569, PTGES3L, LNPEP, SRSF5, BICRA, OLIG2, AL121845.4, HSPA2, EIF5, SLC45A4, SWT1, ARRDC2,
CTNS, MIR298, SNHG11, ENSG00000232298, INTS13, SNRNP48, ZBED3, CEACAM16-AS1, RARA, COLEC12, SPEN, STAT3, TINAGL1, FANK1, TIGD2, SFRP1, DUSP19, POMK, ENPP3, ZIM2-AS1, AL022323.2, ENSG00000280530, AL357033.3, ACVR2B, STARD13-AS,
TMEM205, ENSG00000263917, NBPF3, REST, MSC-AS1, OTULIN-DT, LINC01513, HP1BP3, PRMT3, DGKE, HUNK, ETS1, HDAC1, TRPS1, SEC24D, VDAC3, VWA5A, PSENEN, CENPQ, FEN1, MIR4432HG, AP003419.3, ZNF561-AS1, NSUN4, LINC01535,
VGLL2, EXOSC9, LIMD2, RN7SL104P, EGR3, DLC1, NCAPD3, MAP3K2-DT, XXYLT1-AS2, MT-TH, ENSG00000229167, C22orf39, SMAGP, APOBEC2, SAAL1, ENSG00000279520, ZNF248, LOC107984948, SF3A3, STRADA, SEPTIN4-AS1, RPS19, RALGAPB, UGDH, ENSG00000279708,
ENSG00000279378, POLR2E, ENSG00000133961, CNBD2, SNHG32, CEP68, AC145285.6, PRRT2, DNAJC27-AS1, ANAPC4, VAV3, ENSG00000215447, ENSG00000233111, IL23A, SPIB, ENSG00000230258, VTI1A, ENSG00000259246, NICN1, ZNF691, LOC124906377, APOOL, ETV1, PIGZ, BOLA3-DT,
PTPN12, DHDDS, HYI, PAQR8, RBM18, ENSG00000249065, GTF3A, CSDC2, PCDHB8, GPR12, COL6A4P1, SNRPA1-DT, SLC6A15, MYBPC2, ENSG00000229666, CARHSP1, CLCC1, LINC00426, GRAP2, SPATA41, DTX4, ENSG00000223745, ENSG00000235354, ARHGEF7, PDCD2L,
POU2F2, RN7SL788P, ZSWIM3, ENSG00000255073, RAPGEF5, PRECSIT, AC006299.1, ZNF331, KCTD18, GPR137, ENSG00000246263, ENSG00000276805, PGCKA1, KATNB1, AL117332.1, CCNE1, AC138956.2, ZRANB2-DT, EXOC8, PLAT, ANKMY2, PMEPA1, LPP, RN7SKP91, VIM-AS1,
AVL9, SUMO1, SNAPC1, CSPG4P13, ZNF688, PDGFC, EPCAM, AC006148.1, MRPL20-AS1, CBLB, ANKRD54, CORO2A, SH2D5, FGD4, AC009812.1, ODC1, HNF4G, UGGT1, CTDSP2, SCAT1, ENSG00000233483, DPPA3P6, ANKZF1, ZNF821, ZIC4,
RFX5-AS1, SPATA1, SOS1, CCDC77, SUMO3, AL513320.1, LINC02420, GAR1-DT, EIF6, CYB5D2, CKMT2-AS1, PER2, TIMM29, ENSG00000260729, RNVU1-34, ENSG00000182912, PCCB, BMS1P4-AGAP5, ADD2, SRM, TRIM16, RN7SL653P, PUSL1, POLD4, SLC16A3,
ENSG00000276087, ATL1, DENND6A, JAK1, PRDM10-DT, NSUN2, AC024560.1, SLC71A1, PEX5, AC067817.1, ENSG00000258704, COQ10B, ENSG00000238063, MRPL10, SERPINB7, GCNT2, TMEM63B, CRYZ, GIMAP1, PCIF1, LOC124900369, KCNB1, AC104623.1, RPL23AP79, SLC35F1,
TSEN2, EMX2, LGMN, ENSG00000267685, NPM1, GRK3, ZIC1, CRHR1, RPL7P12, GLUL, RASAL2, TAF12, ENSG00000273750, TMTC2, GRHL2-DT, HNRNPA1, SNX12, AXL, TTF1, KATNBL1P1, ENSG00000248996, SHQ1, ILRUN-AS1, AC091212.1, AL450468.1,
AC022001.3, STK11, APOBEC3B, AMPD3, AFF4-DT, TTC17, KNTC1, FOXD3-AS1, ENSG00000215790, ENSG00000224808, LRRC63, ADD3, CPSF3, ARPC4-TTLL3, SLMAP, ENSG00000174840, ENSG00000277524, ENSG00000272888, NDC80, RBKS, AP003419.2, BPNT1, AC104985.2, TMEM168, CEP128,
SNORA24, RARG, SLC12A7, FBXL4, TTC9, FBXW9, P3H2-AS1, AP2M1, AC068580.1, ITGA2, REEP1, C15orf61, LOC124903667, ADM, CLOCK, AC026202.2, H2AC6, CCDC34P1, HUWE1, AC004908.3, AKAP13, MSL2, NCAPH2, ZNF271P, SYNE1,
MED22, RBM27, FLNA, BDP1, TPD52, ENSG00000238058, MRPS10, PHF6, ENSG00000262304, ZNF511, ALAD, RNU4-29P, ENSG00000170919, AOAH-IT1, SYNPO, ENSG00000248227, LINC00472, BET1L, FAM9B, FAM124A, CCDC59, RPL7AP83, KANSL1, MIR3196, ENSG00000214106,
PEX2, AL023584.1, SPATA7, SNX8, KIAA0232, NAT10, WDR31, AC079907.1, ENSG00000280440, ENSG00000229647, CNOT6L, RNA5SP246, ABITRAM, MRFAP1L1, AC004233.2, NDUFAF6, LINC01569, BDNF-AS, PICART1, ENSG00000181222, H2AC20, R3HDM1, PARP6, FABP5P5, NDUFA2,
ENSG00000180071, KIF3B, MMP10, FAM169BP, SLC30A6, VPS45, WWOX, ABCD3, FAM181A, MIR3120, VTRNA1-1, FLOT1, ENSG00000256083, RNU4-20P, AC008443.4, ZSWIM9, USP39, CLN5, SAMHD1, ALG8, TTC28, TENT5C, APPBP2, UBE4B, ENSG00000159712,
AFMID, NPAS3, ENSG00000259474, DPH6-DT, TOR2A, COQ3, PFAS, ENSG00000112541, PSMD10, TMBIM1, CTNNB1, AC025262.1, RABL2B, TSR1, RB1CC1, DNAJC1, ENSG00000223653, KDELR2, KLF6, ENSG00000256594, MTHFD1L, PIGK, TPM3, KRT223P, ZNF317,
PRKRIP1, ENSG00000241456, ENSG00000237637, ENSG00000257818, MRRF, NCAM1, ZDHHC6, ALMS1P1, ENSG00000236617, AGBL5-AS1, RAVER1, ECE1, PPL, CCAR2, LOC729532, TCTA, FNDC5, GLRX3, ADSS1, KBTBD4, GPER1, ENSG00000230866, MSANTD2-AS1, CNIH1, WDR70,
AL590483.2, ENSG00000280734, RIOX1, UBE3C, OCSTAMP, C22orf46P, ZNF254, NFAT5, RAD51AP2, CFAP410, ZNF670-ZNF695, CCDC102A, ITGB2, MIR2276, MIR6892, ZNF804A, GNA12, PLPP4, PPP1CC, TTK, PPP1R21, ZNF235, MYC, ENSG00000124593, RPP25L,
COL3A1, GRIFIN, SEPTIN7P2, SHD, DISP1, DUS2, MSH3, GTF2H3, DLGAP1, SSUH2, RPL27, ENSG00000264345, ENSG00000232259, HDAC11, WDR5B-DT, MFAP1, ULK4, ATF6-DT, CPSF2, ENSG00000258957, CEP120, ERGIC2, MR1, CSDE1, NDUFA3,
UBE2B, SEM1, IDH3B, CCDC154, RN7SL473P, GCH1, RAG2, KIRREL1, MIR4512, KIFBP, CIP2A, DSEL, TRAF4, CASP2, FAM86KP, ENSG00000236751, KCNF1, TEX264, CFAP69, POLR3GL, EPHA4, SULF1, MUC12, OST4, MAP2K6,
EHHADH, IGKC, COX6CP12, PABPC5-AS1, ARHGAP9, RHBDF1, NUMA1, ENSG00000267036, HOXA5, FBXO8, WIPF2, LOC107986448, ENSG00000272081, CDIPT, TRAK2, ZBTB5, ZNF611, OLMALINC, AC010654.1, AC010997.5, RPPH1, PSD, SLC40A1, FLVCR1, CFAP298-TCP10L,
ALPK2, METTL1, GPR176, EPHX4, HSPA14, PLS1, ATP6V1E1, AC242426.3, AC004053.1, DFFB, AHCTF1, ENSG00000233820, F2RL1, S100A11, AC068389.2, USP53, BBOF1, FTO, TNFRSF10C, TRIM62, CRYBB2P1, PBXIP1, SMNDC1, ENSG00000217776, TAF1A,
ENSG00000273537, NDUFB6, C11orf21, PMS2, SGMS1, ASCC1, MT-TY, SIRT2, TSPAN7, CCDC43, ADGRF5P1, CAD, HM13-IT1, DDX42, ETHE1, TOR1A, TRIM37, DLG5, SPTAN1, ZNF280C, RPL23AP85, PRR13, DCAF16, ATG13, APP-DT,
RNA5SP531, ENSG00000259375, ENSG00000253330, TMEM105, C5orf63, NCALD, TARS2, MIDN, GALNT12, MRPL40, ANKRD42-DT, ABCB10, RAP2B, EPHB3, NEMP1, GPR18, NFS1, ENSG00000280560, ITGA7, AL008638.1, FAT1, AVPI1, FAAP20, RPS26, PDZD7,
RERE, PGBD5, RNF103-CHMP3, LRRC52-AS1, TASOR, CYB5R5, CAPRIN1, AL392086.1, PLXNA2, RSRC2, NAB2, ENSG00000215838, GLUD1P3, LYRM4, NPHP3, SNHG5, ZAR1L, CNP, ZBED4, RAMP2, AC092944.1, ENSG00000250740, AL023806.1, SLC26A6, CITED1,
ENSG00000259475, PRDM2, AGTPBP1, UBE2S, ZNF250, MAP4K2, H1-10, FOSB, INCA1, JADE1, RCL1, FAP, CGGBP1, CNOT2, NTRK3, ENSG00000229241, PIKFYVE, RCBTB1, SPSB4, RBPMS, MYG1, CDK17, PROSER2, ENSG00000226419, RNA5SP429,
HEMK1, P4HB, ENSG00000270435, PPM1F, ATP6V0CP3, TSPAN3, HOXA4, ENSG00000215440, DHX30, DHX9, CDKN2C, TMEM41A, PEDS1-UBE2V1, LINC01990, SNAI2, DYNC2I2, SCARNA20, TUT7, TPST2, EML1, AP005329.3, DYNLT2B, FANCI, ABCB5, ENSG00000252139,
SRP68, GPRC5B, TOR1AIP1, NCOR1, TMEM60, DAZAP2, CSNK1A1, TOM1L1, GPAM, FDXR, SNORD15A, ZNF365, GPN2, LDB2, RPS4X, ITGB1-DT, SIKE1, TRAF3IP2, CWC27, Z82244.2, ENSG00000237054, RUMY1, WDR47, RPL13A, CDK1,
AGGF1, APPL2, ENSG00000234261, EZH2, DUXAP1, VPS52, LOC105372710, TEX48, NLRP5, NUDC, RAD9A, INO80B-WBP1, DCTN6, ENSG00000205534, ENSG00000250299, AHI1, ZNF544, CDCA8, CHMP3, AC005224.2, ZNF658, ENSG00000253912, ESRRA, ENSG00000267416, ENSG00000273734,
EMC7, RPL7AP70, PPIB, KIF25, HDAC2, IKBKB-DT, RBMS3, AL133551.1, CYREN, MEIG1, DCTPP1, TBKBP1, CRBN, ENSG00000264914, CCDC174, RPS23, ENSG00000260778, C3orf70, ENSG00000230515, PTGR2, AC006159.1, ARMC7, DUSP8, BCAR1, MOGS,
ADRA1D, TIMM23B, ENSG00000234644, ZMYND12, CBX3, AC114501.3, ZNF71, NAIF1, ENSG00000258457, NUDT5, ENSG00000227893, NEAT1, PROSER3, SEC23B, ENSG00000233877, AC026202.3, ZFP30, MRPL15, TCF4, FLNC-AS1, POLDIP2, TOGARAM1, MAP2K4P1, TIGAR, LINC01411,
DTWD2, ZGPAT, MIR3681HG, EHD2, SUPT20H, GJC1, KDM2A, LOC124900275, TOB1, PTPN4, AC004839.2, EMP1, RNF34, N4BP2L2, TTLL7, LOC124901405, SERBP1, ANKHD1-DT, EPB41L1, SOX21, RPSA, AL732314.6, ZNF407, HNRNPUL2-BSCL2, DHRS9,
BAX, CHROMR, RN7SKP218, MGAT5B, LEF1, BRD2, OR6C65, AC109464.1, CTSH, WEE1, SMURF2, GPA33, MCMBP, ZEB2-AS1, ZNF664, FLRT3, PSMF1, CRNKL1, DNAJC27, DGKB, SSBL5P, RPS27L, SPMIP10, JARID2, SLC2A1,
PPP1R8, AK3, TNFAIP2, RRAGC-DT, HSDL2, LPXN, CSNK2A1, AC025283.2, AL133520.1, ENPEP, RBM25, MOV10, AC004825.2, STARD8, AKR7A2, LINC02817, LINC01886, RNU6-951P, ZNF175, CNR1, MRPL13, IGKV3-20, NAMPT-AS1, MED28, SMARCA2,
CHN2, ENSG00000277447, SEMA3B, ENSG00000270177, AC099508.1, ST7L, JMY, MAPK6, GGA3, EPHA5, IFT25, AC012358.3, DCTD, ATP5MC2, LARP4B, NUP62, COX4I1, LRCH1, GPR155, SLC16A6, NR2E3, DOCK10, STRBP, LINC03014, PLEKHM1,
GNPDA2, AHI1-DT, ZNF77, MDM2, MBLAC2, ENSG00000260870, ENSG00000272677, NFXL1, GAD1, LHX2, SERPINF1, IFT80, PYCR1, AC243547.2, TGIF1, MT-ND4, C12orf42, RPS20, PURG, AF106564.1, ENSG00000144785, MAK16, BMP2K, CPEB4, DDX41,
EPDR1, RGP1, ZEB1-AS1, LRP6, LOC100507053, YAF2, MIR616, RMDN3, SAMD14, CT75, MRPL2P1, TUFT1, KCND2, SERPINB13, JOSD1, MPDU1-AS1, ARHGAP29-AS1, PRKD1, TMEM254, AC009041.3, ENSG00000105793, DYNC1I1, ROCK2, ENSG00000240875, ZNF513,
TRIR, EFCAB6, SAMD4A, AC112220.2, LINC01260, DNAH17, MYOG, ENSG00000250458, AL137802.2, HS2ST1, ZNF300, PURB, ZNF697, ALG2, STAB1, EDEM1, COBLL1, AC073263.2, CCDC138, EPS15-AS1, IGLV1-44, SNORD12B, COX7C, ID1, AL158211.3,
CABLES1, ARPC1B, TCEA1, ELOC, PSME3, R3HDM2, AL031772.1, GCSAM, ZNF227, RBM24, IRF4, ZDHHC12, SYF2, NXN, AC006213.2, KCTD5, CTNNBL1, TMED10, LRRC74B, USP25, TMEM37, TMEM25, OSBPL10, CHD3, ENSG00000279901,
ETF1, AL138762.1, HCG9, LOC105274304, RTN4IP1, ROGDI, GINM1, PLAG1, HJV, IL17D, MAP1LC3B2, RPL12, DENND2C, PPP3CC, ADAM23, FGF14-IT1, HIGD1B, AC001226.1, XPO4, PPP1R14B-AS1, KRTAP9-1, GBA1LP, GIN1, NME4, HIGD1A,
NRG1, ENSG00000278050, TRABD2B, ENSG00000258503, TBC1D8-AS1, ADGRB3, RFC1, FBXO7, HSPA13, LINC02762, TTI2, ENSG00000276991, TBC1D20, NRIP1, GRK3-AS1, ENSG00000237130, C1QTNF6, ENSG00000257808, RAB40C, TRMT13, BTK, SMO, KCNJ10, LINC-PINT, OSTC,
SH3BP4, AC005837.4, WASF1, SPPL3, CS, RPL37AP2, EMC9, MIR4711, NCDN, LIMS2, LAMA5, ENSG00000165121, LINC02268, AMOTL2, CALHM6, MYMK, KLF2, OLFML3, KNOP1, PTMA, ARPC4, MBD6, METTL15, CDK9, STMN1,
MIR17HG, MAD1L1, LOC101927557, ENSG00000277511, CDK18, PPP4R4, ENSG00000242741, CNTLN, RBPMS-AS1, AC006270.1, ZNF582-DT, CHMP2B, QTRT2, CLCNKA, C1orf56, AC106789.1, AC108136.1, RNU6-1160P, RNF40, DLGAP4, KDM4A, PAK1IP1, ZNF511-PRAP1, INTS6, PIM1,
DDX19A-DT, HOXC4, EVA1CP1, NDUFS2, AC034187.1, SLC9B2, HERC4, POM121C, BCL2L13, LINC03009, CLN8-AS1, PCOLCE-AS1, ENSG00000229498, TSPAN9-IT1, XTBD1, AC112907.3, CSTF3-DT, ST8SIA1, RBMX, ENSG00000272410, ENSG00000250573, SMAD9, TROAP, TAB2, CNOT8,
GLA, CLCN2, ZNF764, KIF1A, MBIP, RNU6-2, PNP, C10orf88, RRAS2, COX7A2L, MIR6821, DNAJC8, OPA1, NUP85, PSMG3-AS1, DHRS13, AZI2, FAM171B, RNA5SP456, MROH8, RN7SK, AC135178.4, SOCS4, CDCA5, B3GALT2,
AP005202.1, AC009133.2, ENSG00000260658, POLR2B, PECR, ENSG00000276680, MNS1, SNF8, GCDH, CYB561A3, ENSG00000232830, DOCK7-DT, EPS8, FOXN3, EFTUD2, ENSG00000224887, STK35, KCNG3, LRR1, RGS7, LINC00867, COX10, BMPR2, ELP2, BMP7,
RAD52, ENSG00000233509, FSD1L, AC096577.1, ENSG00000224616, MTBP, NIBAN3, HILPDA, ZNF607, SLC24A3-AS1, ITPR1, HMGN5, GNAQ, LOC124902280, TMEM179B, ENSG00000272617, ENSG00000245904, SAFB, NFATC3, ENPP1, IMPG1, SAP130, SYT14, WWTR1-AS1, LINC02112,
TTLL9, QTGAL, ENSG00000250644, AC018761.2, THNSL1, RFX5, DENND5B, AC134349.1, LOH12CR2, MORC2, VAX2, ATG16L2, PPP1R3B, AAR2, AL109811.4, PHF19, RNU4-50P, SENP5, ENSG00000231840, H2AC25, NOD1, EPC1, TCF7L1, ENSG00000253552, ZC3H3,
PSMB3, GLI4, H2BC8, SRSF11, MYL11, CACNA1A, PPA2, TXNL1, AC016831.1, CCNK, BMPER, AC093523.1, EZH1, KCTD21-AS1, CES3, ARID3A, ENSG00000280044, AC090589.2, AKAP17A, ENSG00000259953, ATF5, ENSG00000281896, ENSG00000272525, CENPV, TRIB3,
NDUFS5, TIMM8B, ENY2, ENSG00000224888, MRPS33, SRA1, TCHP, LOC105376034, CHEK2, EXOG, TTPAL, TSC22D1, CROCCP1, RSAD2, ECH1, SATB2, LOC101927845, CYTH4, NTMT1, LUCAT1, EML4, NANP, RHPN2, TRAPPC8, HOXC9,
TRAPPC3, MTUS1, ENSG00000234983, CCDC140, VPS13D, LOC124902964, PRDX4, APTX, CCDC200, YEATS2, BMI1, LOC100128079, MGAT1, MED8, PTTG1, GPATCH2, SMAD7, RPS16, GINS4, AC005324.5, LAMTOR1, SRD5A1, WDR11, P3H2, CXorf38,
EXOC3L1, DPAGT1, SCMH1-DT, SLC22A5, CRAMP1, YIF1A, CNOT4, IL6, STRN, STAT6, ATRX, ETV5, BNC2, ADI1, ANKFN1, MIR4729, CCND3, RMI1, ENSG00000115239, PTTG1IP, KIAA1671, PXDNL, TUBG1, LOC124901355, ESF1,
UGP2, ENSG00000250600, DMPK, SLIRP, FAM41C, RAPGEF4-AS1, RPL36, ENSG00000225979, NME7, COX7A2, AL133346.1, PBX1, SNX3, AL121987.1, TTC8, LOC100419318, ENSG00000225807, XPO1, CUX1, TAF8, CTSD, SNAP29, MED12L, FHL1P1, OGG1,
KRT17, DNLZ, SVBP, OXNAD1, HRCT1, CLN6, HPS5, IFT38, ENSG00000229046, KCNA2, UAP1, RDM1P5, PLEKHM3, BTBD1, WWP1, ANO4, ENSG00000188002, RN7SKP1, NUP54, EMG1-1, PCGF3, PPP2R3A, AIG1, PACS1, MT-TL1,
CEP41, CHPF2, AL354919.2, SDHC, THEM6, ENSG00000246560, PPIP5K2, DDX23, ENSG00000254699, FOXL1, CISH, ENSG00000224086, SCLY, IGLV9-49, PLEKHF2, AF181450.1, TSEN34, TOP2B, B3GALT6, ENSG00000279551, ENSG00000260342, ZBTB44, ENGASE, UTP18, ENSG00000280304,
ENSG00000263873, SIX4, NIFK-AS1, NYAP1, MBTPS1, PLEKHH2, PRR4, ADAMTS5, MT-ATP6, MSTO1, RPL23, AL110504.1, ATG4A, SUCLG1, CORO7, RXRG, RANBP6, CACNA2D2, ENSG00000242308, AL139288.1, CFAP65, RGS3, TMEM263-DT, ZNF26, ZNF286A,
ENSG00000229672, DLGAP5, DAPK1, FMR1-AS1, AC010976.1, C17orf67, PLEKHG5, SNU13, EXD2, TBCD, PPP1R11, ENSG00000237166, WAPL-DT, PMS1, ZNF789, PGF, MAP4K3, LEMD3, MATR3, AC074011.1, EDNRA, AGAP1-IT1, CCNE2, KCTD7, DDX60L,
CUL5, RCOR3, LOC101929457, DNAH7, AC009720.1, STAT2, LIN7C, AZIN1, PTPRR, DIAPH3, NUDT12, HPS6, CLDN23, TPCN1, LOC105370024, AC135050.4, ENSG00000278215, PANK1, ENSG00000279504, NOA1, LRP11, LOC101928844, IQCN, USP3-AS1, WSCD2,
EYA4, PLCXD2, RNASEK-C17orf49, HINT3, ENSG00000226803, TRABD-AS1, CABIN1, PGPEP1, NKRF, CDKN2D, MNAT1, LACTB, FTSJ3, LRRTM4, FGFR2, TIMM22, DUSP1, RPL21P116, SNRNP27, NUSAP1, SUPT16H, MYOM2, ALG1, CC2D2A, KCNH2,
MDS2, CCT8, TRMT9B, KCNH1, ARMC1, LOC101928053, ARMCX6, MIER1, CPEB3, LOC100128993, CADM2, LCP1, GSTO1, STOX2, CDV3, POP7, PNRC1-DT, ENSG00000229388, MYLK, PARL, FBXW11, HMGB1, LAMB3, GNB2, LINC01587,
LINC00857, ENSG00000255027, DONSONP1, AL139286.2, CFLAR-AS1, FAABTP, DDX55, MITF, DGCR6L, ERCC4, BMP1, AC131274.4, ENSG00000259370, GAS7, FAM76B, ASPH, PPP2R5D, NUDCD1, UBE2L6, RNU6-159P, WRN, NAA38, SERPINI1, PARD6A, YBX1,
MKLN1, ENSG00000120709, DBNL, AC015871.4, KNSTRN, RPS6KA5, ENSG00000250602, ZNF350, PCNX3, ASB16-AS1, PPARA, AC025259.1, ZNF223, RBM17, CYYR1-AS1, ZNF674-AS1, FRG1HP, H3C12, ZSCAN30, AL691403.2, MAL2, TUBGCP2, SCG2, LYPLA2, DTX3,
TAFA2, UQCRC1, TUT1, RTL8B, STX18, IFT140, DGUOK, ENSG00000260624, REL-DT, DUSP2, LRSAM1, COMMD10, SSTR5, LINC01504, ENSG00000277460, FHL2, COL15A1

Factor: HDAC3 (histone deacetylase 3)
